microRNA set: HSPA2
Species: Homo sapiens
Database: miEAA, miRTarBase mature

microRNAs (17):
hsa-miR-141-5p, hsa-miR-192-5p, hsa-miR-214-5p, hsa-miR-215-5p, hsa-miR-3162-3p, hsa-miR-3929, hsa-miR-4478, hsa-miR-4691-5p, hsa-miR-5003-5p, hsa-miR-5690, hsa-miR-6514-3p, hsa-miR-6749-3p, hsa-miR-6792-3p, hsa-miR-6811-3p, hsa-miR-7977, hsa-miR-8088, hsa-miR-877-3p
